Organism: Canis lupus familiaris
Source: Gene Ontology annotations
Aspect: biological process
Evidence codes: IEA electronic annotation

Genes annotated directly (1):
- DIXDC1 (DIX domain containing 1): involved in, IEA

Further genes annotated to more specific terms (1):
- DCT (dopachrome tautomerase)

GO term: forebrain ventricular zone progenitor cell division
The mitotic division of a basal progenitor giving rise to two neurons.
Identifier: GO:0021869
Parent terms: is a cell division; part of cell proliferation in forebrain
Child terms with annotated genes: ventricular zone neuroblast division (1)
